Organism: Homo sapiens
Source: ChEA3 tissue library, lymphatic
Content: genes co-expressed with the factor in samples of this tissue

Co-expressed genes (300):
LORICRIN KRT14 WFDC5 CTSV S100A7 SLC27A6 GAST SPRR4 CSN2 IVL KRT15 SERPINB13 CALML5 KRT17 KRT1 KRT16 IGHVII-30-1 KRT9 KRTDAP KRT38 AIRE KRT79 MT4 SFN KRT6A
KRT10 CARD18 SPRR2G SPINK5 CTD-2105E13.6 LGALS7 PRL SPRR1B DSG1 IGHV3-30-2 DSC3 SBSN CST4 SOCS2P2 NTF4 SBF1 AVP VN2R19P RHPN1 GKN1 MPPED1 MUC15 IGLVV-58 DIPK1C PPM1J
FAM86LP KRT2 MLN HLA-DPA2 LL0XNC01-37G1.2 PGGHG IGFL1 SPRR2D SERPINB12 KYNUP1 SCGB2A2 SLC35G4 EPHB6 PRSS42P LACRT KRT6C DEFB4A HIGD1AP1 H2BP6 AF146191.1 OR52B4 CTD-2021A8.2 PRSS46P MTATP6P24 KRT31
PHKG1P2 RPS12P15 SPINK6 LIPK SCGB1D4 KRT5 PHOX2A CCK DSG3 BNIP3P15 RP3-435K13.1 RP11-46I1.2 OR7E163P CEACAMP1 RP11-403N16.5 CIR1P2 ART2P THAP12P6 COL17A1 CTC-352P4.1 IMMP1LP3 SAP25 C1QBPP2 VTI1BP2 RP5-933K21.2
ADGRB1 RP11-651J20.1 KRTAP19-3 HMGN2P32 HTR5A ATP2A3 NPBWR2 PHC1 VN1R80P OR7E129P HMGB3P27 CTC-398G3.6 INTS1 POLD2P1 KRT77 TAS2R8 KLK12 RP11-177A2.5 TGM1 TP63 MTND2P40 ANO9 LRCH4 AC103564.6 KRT33B
CH507-396I9.7 ENPP3 SLC18A2 RP11-29H23.6 ZNF266 RPS7P9 RP11-498D10.8 KRTAP5-3 ABCA7 RP3-323B6.1 CH17-60O17.6 SPRR2E SDR9C7 CARMIL2 AC027612.1 PIP5K1P2 STAT6 MAPK8IP3 GIGYF1 CCDC88B ARHGEF1 AHSA2P LCE2B LCE1A ABHD17AP3
OBSCN SLC6A1 S100A14 IGHV7-27 PLCH2 LCE3E AADACL2 FAM193B HNRNPMP2 RP11-49E18.1 RPL23AP86 PCNAP1 HMGB3P1 RPL23AP50 CNOT7P2 RBP2 ARMH1 LCE6A GPR87 PTBP1P AC114812.9 KRT71 DCAF15 DEFB122 TNK2
GIP MICAL1 TBC1D10C ASCL3 IGHVII-31-1 DMRT2 TUBGCP6 LCE1F ARMC12 RP11-432M8.18 ZBED5 HMGB3P21 LCE2C FSCN2 NANOGNBP2 USP20 TMC8 CSH1 OTOR GS1-388B5.6 AC024937.4 A2ML1 RAPGEF1 RP11-420K14.2 SSU72L4
CTD-2287O16.3 TIA1 MTCYBP11 OR13E1P CACNA1F LRRC14B CRCT1 RP11-1348G14.7 CMB9-14B22.1 FTOP1 OR2T29 PCMTD2 RARRES2P4 PPP2R3B PGLYRP4 RP11-493G17.4 AC010240.3 RP11-205A8.3 PDYN SPIDR IGHVIII-13-1 GDPD3 KRTAP3-3 PRDX2P4 AC080125.1
RP11-108B14.1 AGER SH3GLB2 MLLT10P2 MLLT6 HAND1 AC011816.1 IFT80 PLD4 TTC24 TLE3 APBB1IP ARHGAP4 C11orf16 CCR9 RP11-173G21.1 KRT12 ELK2AP KRT17P1 CAPS CRB2 COX6B2 RP11-713C19.1 LUC7L CBFA2T3
ENPP7P12 STK11IP CDK5RAP3 CTA-150C2.20 SYMPK MTND3P13 U66059.29 PAN2 GPCPD1 LCE2D RP11-54F2.1 KRTAP29-1 PLA2G4B CSN1S1 CTC-518B2.8 KRT75 NEUROG1 PSD4 SPRR1A ARHGAP45 CARNS1 RP1-13D10.2 RP3-382I10.3 ZBTB18 SEPTIN1
PSD2 ZNF251 SCGB1D1 FBRS ARRDC2 H2AB2 RP11-562A8.1 TCF3 OPRL1 ZNF558 FOXG1 KLF4P1 TMEM86B RP11-343C2.10 CYB561A3 NPIPB3 UBTF RPS27P27 KRT78 PRMT7 GSDMB AF146191.6 LCE1C LDLRAD4 RPS12P28

Transcription factor: FOXI1 (forkhead box I1)
